Organism: Homo sapiens
Source: Harmonizome dataset DisGeNET Gene-Disease Associations
Set type: disease
Association: gene-disease associations curated from genetic association studies
Measurement: genetic association by data aggregation from genome-wide association and other genetic association studies

Genes (491):
SMG7, ALB, KAT5, TNFRSF14, CIITA, CD34, DEFB1, RBM45, FUT2, TNFSF13B, IL2RA, SPINK1, ATXN2L, TNFSF13, MEFV, HLA-C, TAP1, CCR3, GEM, IL22, IL23A, YY1, KLRC4-KLRK1, DEFA5, CNTNAP2,
GCG, TLR4, PDGFB, MGMT, SEMA3A, SMAD2, LILRA3, CD247, KIR2DL5A, DAG1, LSAMP, RUNX3, NKX2-3, RAG1, COX8A, DLG5, ADCY7, ZGLP1, WNT3, MIF, TLR3, FAAH, CD1D, CD3G, OLIG3,
IL2, PTPN22, LRRK2, TFF3, TNFRSF9, GATA3, PHLDB1, IL13, COX5A, SERPINE2, IL12B, LCT, CXCL9, ANPEP, IL18, INS, PIK3CB, DMD, THEMIS, GZMB, NFKBIB, CTNNB1, SELL, CPOX, ERBB2,
F2, GLI1, KLRK1, CCL5, TMPRSS6, TGM2, IFNG, ASAH2, IRF5, CCR2, GLS, IL17A, QPCT, LURAP1L, ICOS, BCKDHB, SLC6A4, ANKRD55, PIWIL2, PRKCD, IL23R, CDKN2A, LRAT, TGFB3, TJP1,
INAVA, PNPLA2, PGPEP1, SLC9A4, TBC1D7, CR2, NCR1, CD59, GAD2, MTG1, PON2, SGK1, HMGB1, ISYNA1, NELFCD, TRABD, FUT4, CX3CR1, OCLN, UBASH3A, MCL1, IL18RAP, IL2RB, GBP5, OPTN,
CD28, PTPRK, ULK3, CD8A, MMP12, SERPINA1, RAC2, CXCL11, CADM1, IL21, YDJC, CLDN3, MICB, BACH2, CCR5, C6orf47, PAEP, CLEC16A, ACE, CD14, GLP1R, CSN2, HECTD4, MMP1, APC,
NT5E, DNAH8, REG1A, IL18R1, DEFB103A, MST1, TMEM187, CD38, GSTK1, NFIA, ELN, HP, PIK3CD, GABBR1, HLA-DOA, HLA-G, RUNX1, SOD1, CHMP2B, MAGI2, ATP12A, TRD, FNBP1, TAP2, HLA-A,
BTNL3, ADAD1, NTS, NDUFA2, TFRC, CD86, PCK1, LTBR, CD48, HLA-DQA1, ANXA11, TAGAP, CCN2, UBE2L3, CRB1, MICA, AGA, ATXN2, TPMT, DUSP10, S100B, GNAO1, VIP, PLEK, CARD9,
SERPINF1, INS-IGF2, TNFAIP3, B3GAT1, TRIM69, HLA-DPB1, HSPD1, ATG16L1, VTCN1, DEFB103B, SLCO6A1, NKD1, IL15RA, TNFRSF11B, GPR35, ABCB1, SPINK4, MTOR, ICAM1, ANKRD30A, TOLLIP, CXCR3, TGFA, MYO9B, HLA-B,
CCK, STAT4, IL10, IFI27, PSMB6, MMP3, NRXN1, OR10A4, TICAM1, NLRP3, TNF, LPL, HSPA1B, KIR2DL5B, HLA-DRB4, SDC1, CLC, IRF2, ZFAT, IL12RB2, STAT3, STAT1, MBL2, ACSL5, NLRP1,
PPP1R12B, EGF, CLDN2, DMRT1, SRCAP, GH1, FOXP3, MYD88, TGFB1, KIR3DL1, TLR7, SUOX, TGM1, MYNN, IGF1, TFF1, HSPA1A, CXCL10, SH2B3, IFT122, BLTP1, NAPEPLD, TXN, ACACA, SOX9,
CDKN2D, SLC30A8, CFTR, CLDN5, TCN2, NFKB1, HPGDS, CD19, LMO2, CXCL8, CCL2, L1CAM, PREP, FLNB, POU2AF1, SEC14L2, BCL2, CAPN8, HNRNPD, SOAT2, MSH2, PTEN, ICOSLG, CCR4, IL33,
IL12A, KCNJ11, SLC22A4, SCG2, TLR9, IRAK1, SELE, IL6R, UPB1, C1orf141, MLN, SLC11A2, IL1B, CD80, NXF1, PTPRC, VEGFA, IL5, ETS1, KIR3DL2, ELMO1, AMELX, HLA-DRB3, ATAD1, TIA1,
PNPLA3, BTNL8, PON1, IRF4, TNPO3, S100A9, PIK3CA, IL6, ZFP36L1, MTHFR, PON3, GLB1, CRP, IFIH1, TBC1D9, PPP6C, HFE, GLI2, APOC3, IFNA1, TIMP1, VNN1, STPG4, HSPA2, TGM6,
HLA-DMB, IFNA13, ABCB6, CTSB, CD226, CD4, CD3E, ARHGAP31, KIR2DS1, CFB, UBD, FAS, HSPB3, LCN2, MLH1, SLC6A14, EGFR, NHS, ADRA1A, MADD, ACAD8, ZMIZ1, HLA-DQA2, CX3CL1, GTF2A1,
ALK, TNFSF15, CCDC33, INSR, ERAP2, IL17RE, CNR2, IL12RB1, HLA-DRB1, NOS2, AFF3, HIF1A, ISCU, TPO, BDNF, PIK3CG, NKAIN2, GBGT1, ATP4A, ISG20, MUC1, PRSS16, CD44, APOB, CD36,
IRF1, USO1, HLA-DQB2, CCR9, IL15, TNFRSF1A, SPIB, LMO1, GATD3, SLC30A10, SCHIP1, BAX, CTLA4, GINS2, ABCC6, NCF2, LYZ, PARP1, BAK1, TSHR, PLA2G4A, ZNF335, IL4, DPP4, MMEL1,
CD209, MME, GNA13, FRMD4B, NCAM1, NCALD, LAMP3, IGFALS, PUS10, FCGRT, STAT6, MSH5, F9, PRL, PTPN2, PARD3, RMI2, SMAD7, CCR1, LGALS1, HLA-DPA1, TG, BEST1, ODR4, LPP,
RGS1, ADGRL2, HLA-DQB1, FCGR2A, PI3, PBX3, TNFRSF8, SMAD3, CLEC10A, EHMT1, VDR, ETFA, GOT2, GRINA, LTA, TLR2, GHRL, DLL1, CLDN15, PRKCQ, TBX1, IRGM, UGT1A4, CHI3L1, IL9,
PML, AMH, ELAVL2, FTO, GAD1, IL5RA, FCGR3A, IL1A, KLRC2, PTH, TOR1A, TSLP, NOS1, AHR, TCF4, ZFP36

Set: Celiac Disease
A food allergy that is caused by a reaction located_in small intestine to gliadin, a prolamin (gluten protein) found in wheat, and similar proteins found in the crops of the tribe Triticeae. The disease is associated with HLA-DQ gene. It has_symptom abdominal pain, has_symptom constipation, has_symptom diarrhea, has_symptom nausea and vomiting, and has_symptom loss of appetite.. A malabsorption syndrome that is precipitated by the ingestion of GLUTEN-containing foods, such as wheat, rye, and barley. It is characterized by INFLAMMATION of the SMALL INTESTINE, loss of MICROVILLI structure, failed INTESTINAL ABSORPTION, and MALNUTRITION.|A food hypersensitivity that is caused by a reaction located_in small intestine to gliadin, a prolamin (gluten protein) found in wheat, and similar proteins found in the crops of the tribe Triticeae. The disease is associated with HLA-DQ gene. It has_symptom abdominal pain, has_symptom constipation, has_symptom diarrhea, has_symptom nausea and vomiting, and has_symptom loss of appetite.|A malabsorption syndrome that is precipitated by the ingestion of foods containing GLUTEN, such as wheat, rye, and barley. It is characterized by INFLAMMATION of the SMALL INTESTINE, loss of MICROVILLI structure, failed INTESTINAL ABSORPTION, and MALNUTRITION. (Experimental Factor Ontology, EFO_0001060)
Link: https://www.disgenet.org/browser/0/1/0/C0007570
